GO term: cytoplasmic side of early endosome membrane
Species: Rattus norvegicus
Database: Gene Ontology annotations
Description: The leaflet of the early endosome membrane that faces the cytoplasm, including any protein embedded in, attached to, or peripherally associated with it.
Identifier: GO:0098559
Synonyms: external leaflet of early endosome membrane; external side of early endosome membrane
Parent terms: is a cytoplasmic side of endosome membrane; part of early endosome membrane
Aspect: cellular component
Evidence codes: IEA electronic annotation; ISO sequence orthology; ISS sequence or structural similarity

Genes annotated directly (5):
- Litaf (lipopolysaccharide-induced TNF factor): located in, ISS; ISO
- Rab21 (RAB21, member RAS oncogene family): located in, IEA; ISO
- Rab5a (RAB5A, member RAS oncogene family): located in, ISO
- Rab5al1 (Rab5a, member RAS oncogene family-like 1): located in, ISO
- Snx5 (sorting nexin 5): located in, ISS; IEA; ISO
